Gene list: Protein ESRRB-20362541
Species: Mus musculus
Database: Enrichr library ESCAPE
Study: PMID:20362541
Set type: gene sets from embryonic stem cell studies: binding targets, perturbation responses, interactions and screen hits
Resource: http://www.maayanlab.net/ESCAPE/

Genes (83):
- 1600027RIK
- Arid1a (AT-rich interaction domain 1A)
- ASHL2
- Brd8 (bromodomain containing 8)
- Cdk1 (cyclin dependent kinase 1)
- Cdk8 (cyclin dependent kinase 8)
- Chd4 (chromodomain helicase DNA binding protein 4)
- CNCC
- Dmap1 (DNA methyltransferase 1-associated protein 1)
- Dpf2 (double PHD fingers 2)
- Ehmt1 (euchromatic histone methyltransferase 1)
- Ep400 (E1A binding protein p400)
- Esrra (estrogen related receptor, alpha)
- Fkbp15 (FK506 binding protein 15)
- Gatad2a (GATA zinc finger domain containing 2A)
- Gatad2b (GATA zinc finger domain containing 2B)
- Hcfc1 (host cell factor C1)
- Hdac1 (histone deacetylase 1)
- Hdac2 (histone deacetylase 2)
- Ing3 (inhibitor of growth family, member 3)
- Rif1 (replication timing regulatory factor 1)
- Jmjd1c (jumonji domain containing 1C)
- Kat8 (K(lysine) acetyltransferase 8)
- Kmt2c (lysine (K)-specific methyltransferase 2C)
- L3mbtl2 (L3MBTL2 polycomb repressive complex 1 subunit)
- Mbd3 (methyl-CpG binding domain protein 3)
- Med1 (mediator complex subunit 1)
- Med12 (mediator complex subunit 12)
- Med13 (mediator complex subunit 13)
- Med13l (mediator complex subunit 13-like)
- Med14 (mediator complex subunit 14)
- Med15 (mediator complex subunit 15)
- Med16 (mediator complex subunit 16)
- Med17 (mediator complex subunit 17)
- Med18 (mediator complex subunit 18)
- Med19 (mediator complex subunit 19)
- Med23 (mediator complex subunit 23)
- Med24 (mediator complex subunit 24)
- Med25 (mediator complex subunit 25)
- Med26 (mediator complex subunit 26)
- Med27 (mediator complex subunit 27)
- Med29 (mediator complex subunit 29)
- Med30 (mediator complex subunit 30)
- Med4 (mediator complex subunit 4)
- Med6 (mediator complex subunit 6)
- Med7 (mediator complex subunit 7)
- Med8 (mediator complex subunit 8)
- MLL2
- Mta1 (metastasis associated 1)
- Mta2 (metastasis-associated gene family, member 2)
- Mta3 (metastasis associated 3)
- Ncoa3 (nuclear receptor coactivator 3)
- Nr0b1 (nuclear receptor subfamily 0, group B, member 1)
- Nrip1 (nuclear receptor interacting protein 1)
- Ogt (O-linked N-acetylglucosamine (GlcNAc) transferase (UDP-N-acetylglucosamine:polypeptide-N-acetylglucosaminyl transferase))
- Pbrm1 (polybromo 1)
- Polr2a (polymerase (RNA) II (DNA directed) polypeptide A)
- Polr2b (polymerase (RNA) II (DNA directed) polypeptide B)
- Polr2c (polymerase (RNA) II (DNA directed) polypeptide C)
- Polr2g (polymerase (RNA) II (DNA directed) polypeptide G)
- Pou5f1 (POU domain, class 5, transcription factor 1)
- Rbbp4 (retinoblastoma binding protein 4, chromatin remodeling factor)
- Rbbp5 (retinoblastoma binding protein 5, histone lysine methyltransferase complex subunit)
- Sall1 (spalt like transcription factor 1)
- Sall4 (spalt like transcription factor 4)
- Smarca4 (SWI/SNF related, matrix associated, actin dependent regulator of chromatin, subfamily a, member 4)
- Smarca5 (SNF2 related chromatin remodeling ATPase 5)
- Smarcc1 (SWI/SNF related BAF chromatin remodeling complex subunit C1)
- Smarcd1 (SWI/SNF related BAF chromatin remodeling complex subunit D1)
- Taf10 (TATA-box binding protein associated factor 10)
- Taf4 (TATA-box binding protein associated factor 4)
- Taf6 (TATA-box binding protein associated factor 6)
- Taf9 (TATA-box binding protein associated factor 9)
- Tbp (TATA box binding protein)
- Tfcp2 (transcription factor CP2)
- Tfcp2l1 (transcription factor CP2-like 1)
- Trrap (transformation/transcription domain-associated protein)
- Ubp1 (upstream binding protein 1)
- Wdr5 (WD repeat domain 5)
- Wiz (widely-interspaced zinc finger motifs)
- Yeats4 (YEATS domain containing 4)
- Zbtb9 (zinc finger and BTB domain containing 9)
- Zfp462 (zinc finger protein 462)
